Organism: Homo sapiens
Source: miEAA, miRTarBase mature

microRNAs (2):
- hsa-miR-124-3p
- hsa-miR-335-5p

microRNA set: LSMEM2
